# hsa circ 0000284

Organism: Homo sapiens
Source: miEAA, NPInter mature

microRNAs (4):
hsa-miR-124-3p, hsa-miR-506-3p, hsa-miR-558, hsa-miR-7-1-3p
